Organism: Rattus norvegicus
Source: Gene Ontology annotations
Aspect: molecular function
Evidence codes: EXP inferred from experiment; IBA biological aspect of ancestor; IDA direct assay; IEA electronic annotation; ISO sequence orthology; ISS sequence or structural similarity

Genes annotated directly (15):
- Cbr1l2: enables, IDA PMID:12396270; IDA PMID:7705364; IEA; ISS; 2 more
- Cbr2: enables, ISO
- Dhrs2 (dehydrogenase/reductase 2): enables, IEA; IBA; ISO
- Cbr1l1: enables, IDA PMID:12396270; IDA PMID:7705364; IEA; ISS; 2 more
- Dhrs2l1 (dehydrogenase/reductase member 2 like 1): enables, IBA
- Hsd11b1 (hydroxysteroid 11-beta dehydrogenase 1): enables, IEA
- Kcnab1 (potassium voltage-gated channel subfamily A regulatory beta subunit 1): enables, EXP PMID:18222921; IEA
- Dhrs4 (dehydrogenase/reductase 4): enables, IEA; ISS; IBA; ISO
- Cbr2l1: enables, IBA
- Dhrs7 (dehydrogenase/reductase 7): enables, ISO
- Dcxr (dicarbonyl and L-xylulose reductase): enables, IBA; IEA
- Cbr3: enables, IDA PMID:18983987; IEA; IBA; ISO
- Cbr1l3: enables, IEA
- Cbr1: enables, IDA PMID:12396270; IDA PMID:7705364; IEA; ISS; 2 more
- Dhrs1 (dehydrogenase/reductase 1): enables, IEA; ISO

GO term: carbonyl reductase (NADPH) activity
Catalysis of the reaction: a secondary alcohol + NADP+ = a ketone + H+ + NADPH.
Identifier: GO:0004090
Parent terms: is a alcohol dehydrogenase (NADP+) activity
